# cfa-miR-27a

Organism: Canis lupus familiaris
Source: miRDB v6.0
Method: targets predicted by MirTarget, scored from 50 to 100; a score above 80 is most likely real

Predicted targets, score 80 to 90 (119):
- ABCC9 (ATP binding cassette subfamily C member 9)
- ABHD17B (abhydrolase domain containing 17B, depalmitoylase)
- ALOXE3 (arachidonate lipoxygenase 3)
- ANKS1A (ankyrin repeat and sterile alpha motif domain containing 1A)
- AP1S2 (adaptor related protein complex 1 subunit sigma 2)
- BAZ2B (bromodomain adjacent to zinc finger domain 2B)
- BRSK1 (BR serine/threonine kinase 1)
- BRWD3 (bromodomain and WD repeat domain containing 3)
- BTG2 (BTG anti-proliferation factor 2)
- CA10 (carbonic anhydrase 10)
- CACNA2D3 (calcium voltage-gated channel auxiliary subunit alpha2delta 3)
- CCNO (cyclin O)
- CCNY (cyclin Y)
- CDC37 (cell division cycle 37, HSP90 cochaperone)
- CHKA (choline kinase alpha)
- CIPC (CLOCK interacting pacemaker)
- CREBRF (CREB3 regulatory factor)
- CTH (cystathionine gamma-lyase)
- CXADR (CXADR Ig-like cell adhesion molecule)
- DCUN1D4 (defective in cullin neddylation 1 domain containing 4)
- DENR (density regulated re-initiation and release factor)
- DNAJC27 (DnaJ heat shock protein family (Hsp40) member C27)
- DRAM2 (DNA damage regulated autophagy modulator 2)
- EDEM3 (ER degradation enhancing alpha-mannosidase like protein 3)
- EHHADH (enoyl-CoA hydratase and 3-hydroxyacyl CoA dehydrogenase)
- EYA1 (EYA transcriptional coactivator and phosphatase 1)
- FAM133A (family with sequence similarity 133 member A)
- FAM184A (family with sequence similarity 184 member A)
- FAM217B (family with sequence similarity 217 member B)
- FAM76B (family with sequence similarity 76 member B)
- FAM78A (family with sequence similarity 78 member A)
- FAM91A1 (family with sequence similarity 91 member A1)
- FCRL1 (Fc receptor like 1)
- FLRT3 (fibronectin leucine rich transmembrane protein 3)
- FOXP4 (forkhead box P4)
- FRS3 (fibroblast growth factor receptor substrate 3)
- GAB1 (GRB2 associated binding protein 1)
- GAL3ST4 (galactose-3-O-sulfotransferase 4)
- GOSR2 (golgi SNAP receptor complex member 2)
- GPATCH2L (G-patch domain containing 2 like)
- GRB2 (growth factor receptor bound protein 2)
- GRIA4 (glutamate ionotropic receptor AMPA type subunit 4)
- HARBI1 (harbinger transposase derived 1)
- HOXA5 (homeobox A5)
- HSDL1 (hydroxysteroid dehydrogenase like 1)
- IKZF5 (IKAROS family zinc finger 5)
- ING5 (inhibitor of growth family member 5)
- IRF8 (interferon regulatory factor 8)
- KCNJ6 (potassium inwardly rectifying channel subfamily J member 6)
- KITLG (KIT ligand)
- KLF3 (KLF transcription factor 3)
- LOC102157134 (zinc finger protein 420-like)
- LOX (lysyl oxidase)
- LPCAT1 (lysophosphatidylcholine acyltransferase 1)
- MAN1A2 (mannosidase alpha class 1A member 2)
- MAP3K14 (mitogen-activated protein kinase kinase kinase 14)
- MIER2 (MIER family member 2)
- MTCL2 (microtubule crosslinking factor 2)
- NCAM1 (neural cell adhesion molecule 1)
- NDUFS4 (NADH:ubiquinone oxidoreductase subunit S4)
- NEBL (nebulette)
- NEDD4 (NEDD4 E3 ubiquitin protein ligase)
- NETO1 (neuropilin and tolloid like 1)
- NIPAL4 (NIPA like domain containing 4)
- NPEPPS (aminopeptidase puromycin sensitive)
- NR1D2 (nuclear receptor subfamily 1 group D member 2)
- NR2F2 (nuclear receptor subfamily 2 group F member 2)
- NR5A2 (nuclear receptor subfamily 5 group A member 2)
- PAIP2 (poly(A) binding protein interacting protein 2)
- PALM2AKAP2 (PALM2 and AKAP2 fusion)
- PDE10A (phosphodiesterase 10A)
- PHB1 (prohibitin 1)
- PIK3CA (phosphatidylinositol-4,5-bisphosphate 3-kinase catalytic subunit alpha)
- PLPP3 (phospholipid phosphatase 3)
- PLSCR1 (phospholipid scramblase 1)
- PPP4R2 (protein phosphatase 4 regulatory subunit 2)
- PRR11 (proline rich 11)
- PRR3 (proline rich 3)
- PRRG3 (proline rich and Gla domain 3)
- PSMA1 (proteasome 20S subunit alpha 1)
- RAPGEF2 (Rap guanine nucleotide exchange factor 2)
- RBBP6 (RB binding protein 6, ubiquitin ligase)
- RBPMS2 (RNA binding protein, mRNA processing factor 2)
- RELN (reelin)
- RGS1 (regulator of G protein signaling 1)
- RIPOR2 (RHO family interacting cell polarization regulator 2)
- RMND5A (required for meiotic nuclear division 5 homolog A)
- RPS6KB1 (ribosomal protein S6 kinase B1)
- RRS1 (ribosome biogenesis regulator 1 homolog)
- RUFY3 (RUN and FYVE domain containing 3)
- SCAF11 (SR-related CTD associated factor 11)
- SEMA6A (semaphorin 6A)
- SFRP1 (secreted frizzled related protein 1)
- SHC4 (SHC adaptor protein 4)
- SHH (sonic hedgehog signaling molecule)
- SLC18B1 (solute carrier family 18 member B1)
- SLC35F4 (solute carrier family 35 member F4)
- SMAD9 (SMAD family member 9)
- SNRNP25 (small nuclear ribonucleoprotein U11/U12 subunit 25)
- SORL1 (sortilin related receptor 1)
- SPATA13 (spermatogenesis associated 13)
- ST3GAL6 (ST3 beta-galactoside alpha-2,3-sialyltransferase 6)
- STN1 (STN1 subunit of CST complex)
- STX16 (syntaxin 16)
- TAF1A (TATA-box binding protein associated factor, RNA polymerase I subunit A)
- TCIM (transcriptional and immune response regulator)
- TEX55 (testis expressed 55)
- THRB (thyroid hormone receptor beta)
- TMEM9B (TMEM9 domain family member B)
- TRAPPC8 (trafficking protein particle complex subunit 8)
- TRIM23 (tripartite motif containing 23)
- TTC14 (tetratricopeptide repeat domain 14)
- UBE2V1 (ubiquitin conjugating enzyme E2 V1)
- UNC5D (unc-5 netrin receptor D)
- UNKL (unk like zinc finger)
- VTI1B (vesicle transport through interaction with t-SNAREs 1B)
- XKR9 (XK related 9)
- YWHAQ (tyrosine 3-monooxygenase/tryptophan 5-monooxygenase activation protein theta)
- ZNF189 (zinc finger protein 189)

Predicted targets, score 90 to 100 (79):
- SEMA7A (semaphorin 7A)
- ONECUT2 (one cut homeobox 2)
- COIL (coilin)
- BLTP1 (bridge-like lipid transfer protein family member 1)
- LOC481728 (butyrophilin-like protein 1)
- DNAJC13 (DnaJ heat shock protein family (Hsp40) member C13)
- RREB1 (ras responsive element binding protein 1)
- HERC3 (HECT and RLD domain containing E3 ubiquitin protein ligase 3)
- COG7 (component of oligomeric golgi complex 7)
- SLC35F1 (solute carrier family 35 member F1)
- BICC1 (BicC family RNA binding protein 1)
- GATC (glutamyl-tRNA amidotransferase subunit C)
- MIER3 (MIER family member 3)
- WSB1 (WD repeat and SOCS box containing 1)
- ST6GALNAC3 (ST6 N-acetylgalactosaminide alpha-2,6-sialyltransferase 3)
- GTF2A1L (general transcription factor IIA subunit 1 like)
- PNISR (PNN interacting serine and arginine rich protein)
- ZNF581 (zinc finger protein 581)
- PDHX (pyruvate dehydrogenase complex component X)
- ARFGEF1 (ADP ribosylation factor guanine nucleotide exchange factor 1)
- ENOX2 (ecto-NOX disulfide-thiol exchanger 2)
- FAM193B (family with sequence similarity 193 member B)
- C1H9orf85 (chromosome 1 C9orf85 homolog)
- GPAM (glycerol-3-phosphate acyltransferase, mitochondrial)
- B3GNT7 (UDP-GlcNAc:betaGal beta-1,3-N-acetylglucosaminyltransferase 7)
- CACNB2 (calcium voltage-gated channel auxiliary subunit beta 2)
- LARP4 (La ribonucleoprotein 4)
- MMD (monocyte to macrophage differentiation associated)
- RNF139 (ring finger protein 139)
- CDS1 (CDP-diacylglycerol synthase 1)
- ATP11C (ATPase phospholipid transporting 11C)
- FBXW7 (F-box and WD repeat domain containing 7)
- BEX5 (brain expressed X-linked 5)
- CLCN5 (chloride voltage-gated channel 5)
- USP42 (ubiquitin specific peptidase 42)
- LONRF1 (LON peptidase N-terminal domain and ring finger 1)
- RO60 (Ro60, Y RNA binding protein)
- ANGPTL3 (angiopoietin like 3)
- PRMT8 (protein arginine methyltransferase 8)
- PLCL2 (phospholipase C like 2)
- SSH1 (slingshot protein phosphatase 1)
- GCC2 (GRIP and coiled-coil domain containing 2)
- RPGRIP1L (RPGRIP1 like)
- PPARG (peroxisome proliferator activated receptor gamma)
- ITSN2 (intersectin 2)
- C6H1orf52 (chromosome 6 C1orf52 homolog)
- GRM5 (glutamate metabotropic receptor 5)
- ZNF143 (zinc finger protein 143)
- TAB3 (TGF-beta activated kinase 1 (MAP3K7) binding protein 3)
- MDM4 (MDM4 regulator of p53)
- CKAP4 (cytoskeleton associated protein 4)
- PDS5B (PDS5 cohesin associated factor B)
- TMEM170B (transmembrane protein 170B)
- CD302 (CD302 molecule)
- APPBP2 (amyloid beta precursor protein binding protein 2)
- CDIP1 (cell death inducing p53 target 1)
- HUNK (hormonally up-regulated Neu-associated kinase)
- EDRF1 (erythroid differentiation regulatory factor 1)
- ZNF462 (zinc finger protein 462)
- INSM2 (INSM transcriptional repressor 2)
- PLK2 (polo like kinase 2)
- CCNG1 (cyclin G1)
- NR2F6 (nuclear receptor subfamily 2 group F member 6)
- ZCCHC24 (zinc finger CCHC-type containing 24)
- CEP135 (centrosomal protein 135)
- TMBIM6 (transmembrane BAX inhibitor motif containing 6)
- SLITRK1 (SLIT and NTRK like family member 1)
- PDIA5 (protein disulfide isomerase family A member 5)
- TMCC1 (transmembrane and coiled-coil domain family 1)
- GNS (glucosamine (N-acetyl)-6-sulfatase)
- ZNF800 (zinc finger protein 800)
- KCNK2 (potassium two pore domain channel subfamily K member 2)
- CREM (cAMP responsive element modulator)
- PRKAA2 (protein kinase AMP-activated catalytic subunit alpha 2)
- OSBPL10 (oxysterol binding protein like 10)
- ABCA1 (ATP binding cassette subfamily A member 1)
- SLC25A25 (solute carrier family 25 member 25)
- TLK2 (tousled like kinase 2)
- CREB1 (cAMP responsive element binding protein 1)

Transcript models since retired from RefSeq, score 80 or more (387):
XM_014115140, XM_005616907, XM_005639794, XM_005640018, XM_005621790, XM_005615425, XM_014110755, XM_005636692, XM_014121028, XM_014109369, XM_014108062, XM_536718, XM_014112504, XM_005619498, XM_014111212, XM_014116394, XM_843529, XM_014117906, XM_014117904, XM_532888, XM_014114751, XM_014111710, XM_005633239, XM_014110585, XM_014112655,
XM_014107363, XM_005641621, XM_005625156, XM_534828, XM_005628183, XM_014107617, XM_005627035, XM_014109074, XM_005626529, XM_005627243, XM_014109285, XM_005632013, XM_014110707, XM_014114537, XM_014114893, XM_543131, XM_005633288, XM_014109300, XM_014121576, XM_014109779, XM_014118802, XM_014106824, XM_014110757, XM_005616924, XM_014121076,
XM_014110759, XM_014111722, XM_848323, XM_005627244, XM_547456, XM_005622070, XM_014107455, XM_014113456, XM_014115485, XM_014117922, XM_014113379, XM_545767, XM_014113096, XM_014110221, XM_005615596, XM_005621788, XM_014121570, XM_014107340, XM_014106526, XM_547000, XM_005622277, XM_548205, XM_014120993, XM_014110753, XM_005624338,
XM_014119397, XM_005633766, XM_014116368, XM_014114651, XM_014119400, XM_014114422, XM_005616927, XM_005616911, XM_014118191, XM_014109817, XM_014120233, XM_849877, XM_005634464, XM_014107413, XM_014111721, XM_014110136, XM_005638143, XM_005632012, XM_014111812, XM_014110708, XM_005618460, XM_014119395, XM_014113099, XM_014111515, XM_014106523,
XM_014106500, XM_014113522, XM_005617223, XM_014112507, XM_005621789, XM_005627340, XM_005635429, XM_005619497, XM_014111762, XM_005617089, XM_014111763, XM_005627039, XM_014115139, XM_005619149, XM_014117923, XM_014112812, XM_014110602, XM_014122424, XM_014116020, XM_014110138, XM_014111499, XM_005633287, XM_014106814, XM_005618456, XM_014118172,
XM_014110093, XM_014109075, XM_005635617, XM_005635615, XM_005633661, XM_014110754, XM_005616914, XM_014114715, XM_536323, XM_014112361, XM_014112508, XM_005635434, XM_849227, XM_014112502, XM_014118027, XM_005641620, XM_014114539, XM_014119513, XM_005615459, XM_014107362, XM_014112503, XM_014107616, XM_014106519, XM_014106957, XM_014111451,
XM_005634327, XM_014107615, XM_014121073, XM_532322, XM_014117485, XM_005627034, XM_014107364, XM_014109028, XM_851357, XM_005638040, XM_005625905, XM_014109299, XM_005622510, XM_014118596, XM_014117908, XM_014118801, XM_014110586, XM_005619496, XM_014110758, XM_005615456, XM_005618035, XM_014119796, XM_005635613, XM_005619502, XM_005629387,
XM_005629339, XM_014121096, XM_005621600, XM_014119810, XM_005624337, XM_014111221, XM_005620882, XM_859534, XM_014115103, XM_005621117, XM_014121257, XM_005640183, XM_014115178, XM_005635435, XM_014112505, XM_005641885, XM_014106508, XM_014122747, XM_005625826, XM_005629571, XM_014110993, XM_014112506, XM_014111813, XM_005638142, XM_014119261,
XM_005621118, XM_005638144, XM_005623743, XM_014112814, XM_005619853, XM_534100, XM_544038, XM_005638767, XM_014106813, XM_014122827, XM_014109071, XM_014110752, XM_014121095, XM_540941, XM_548191, XM_014113242, XM_014118170, XM_014119396, XM_005631743, XM_005619847, XM_005632011, XM_014115926, XM_005615457, XM_005640228, XM_014114540,
XM_014119394, XM_005629572, XM_014109072, XM_014121007, XM_005641353, XM_005619500, XM_540397, XM_005619503, XM_014116367, XM_014109070, XM_014113521, XM_005618875, XM_014107365, XM_005637726, XM_546396, XM_014113092, XM_014115104, XM_014114656, XM_003639538, XM_014121574, XM_014115182, XM_005640396, XM_844084, XM_005625154, XM_014121575,
XM_014115101, XM_014111761, XM_005627037, XM_005632014, XM_005616936, XM_535270, XM_005619495, XM_014114655, XM_014106536, XM_847930, XM_005615458, XM_014110709, XM_003431951, XM_014117903, XM_014111369, XM_847742, XM_014115137, XM_014122746, XM_005633380, XM_014111485, XM_005617917, XM_003638950, XM_005622509, XM_014117907, XM_005637724,
XM_005624339, XM_014120996, XM_005641809, XM_014117291, XM_005640623, XM_014115138, XM_005615421, XM_005624336, XM_014113186, XM_014106521, XM_014114714, XM_005640013, XM_014112657, XM_014121569, XM_014121020, XM_014117905, XM_014112975, XM_014111720, XM_014116957, XM_014117399, XM_014111764, XM_014115486, XM_005619494, XM_005619493, XM_005617404,
XM_014108586, XM_014112656, XM_844670, XM_005624958, XM_005628184, XM_014115998, XM_005635944, XM_014114541, XM_014121572, XM_014110749, XM_843419, XM_014118525, XM_014110751, XM_014111077, XM_014118799, XM_003639813, XM_005629385, XM_538883, XM_005619491, XM_005631768, XM_014111757, XM_005615420, XM_014116101, XM_014113523, XM_014119733,
XM_548338, XM_005627242, XM_533426, XM_005620881, XM_014121406, XM_014109069, XM_005640216, XM_005633240, XM_014119393, XM_014121097, XM_014113112, XM_014116665, XM_014106517, XM_005639380, XM_014118800, XM_005640872, XM_014109580, XM_005616919, XM_014111078, XM_005638039, XM_014112976, XM_005618461, XM_005636930, XM_014110756, XM_014110710,
XM_005615565, XM_014121036, XM_014109304, XM_014121041, XM_005636951, XM_005618318, XM_014113107, XM_005641352, XM_014119950, XM_005629569, XM_014106528, XM_005640209, XM_845216, XM_005628857, XM_005619492, XM_005641812, XM_014122811, XM_005615566, XM_014121012, XM_014109284, XM_005629570, XM_005619233, XM_005620008, XM_014117902, XM_536826,
XM_014113234, XM_014113526, XM_005628657, XM_005635616, XM_005635430, XM_005624365, XM_005625155, XM_014113109, XM_014114716, XM_014106506, XM_014118028, XM_014113524
